Organism: Homo sapiens
Source: miEAA, miRTarBase mature

microRNAs (2):
- hsa-miR-124-3p
- hsa-miR-492

microRNA set: GDA
